Quiescent Neural Stem Cell Brain Mouse
Mus musculus, Enrichr library CellMarker 2024

Set type: marker genes of a cell type
Resource: http://bio-bigdata.hrbmu.edu.cn/CellMarker/

Genes (9):
Atp1a2, Clu, Gja1, Htra1, Mfge8, Ntm, Ntsr2, S100b, Sox9
